Proliferative cell, Lung, Lung Adenocarcinoma
Homo sapiens, CellMarker 2.0

Papers: Circulating tumor cell characterization of lung cancer brain metastases in the cerebrospinal fluid through single-cell transcriptome analysis. Clinical and translational medicine 2020 (PMID 33377642)
Tissue: Lung
Condition: Lung Adenocarcinoma

Marker genes (2):
- CCND1 (cyclin D1): experiment (PMID 33377642)
- TOP2A (DNA topoisomerase II alpha): experiment (PMID 33377642)
